ZNF747 (zinc finger protein 747)
Homo sapiens, ChEA3 tissue library, skin

Content: genes co-expressed with the factor in samples of this tissue

Co-expressed genes (300):
AK7, ZDHHC24, GIMAP2, IZUMO2, SCIMP, ZNF599, SLC47A1, BRD3OS, FHIT, CTC-281F24.3, HAMP, CTD-2287O16.1, KLHL26, SLC71A3P, BNIP3P28, RAB40B, CFHR1, CTRC, TSLIG3C, PSPN, C1orf56, LSM8, TM2D1, MYLK4, CFAP68,
RP11-346I3.2, ZNF345, PSMG4, AL353898.1, RNF212, YWHAQP5, SMIM11B, TCF23, TRA2A, MRPS17P1, MTATP6P1, LRRC75A, ZNF548, ELOCP33, PRR19, AL354828.2, RASGRP3, ATP1A4, EXD1, NACA4P, CEACAM22P, DIRAS2, ZNF169, ZFP14, CLNK,
MANSC1, MT-CYB, GEMIN6, BORCS7, PEX11B, RABL2B, CH507-9B2.9, VMAC, SYNPO2L, CNTD1, CD300LG, MT-ATP6, MTND2P28, NACA3P, TMEM220, TERB1, NDUFC2, NEIL2, RP11-270M14.1, NPFFR1, TMEM145, MEAF6, TMEM266, FAM221A, MTFMT,
TMBIM4, FAM153B, ABHD1, RP11-624J6.2, TMEM105, PPIL3, AP006285.1, AP006285.2, GTPBP3, RP11-58E21.1, GABARAPL2, BEND2, RABL2A, ZNF677, GINS3, IMMP1L, CLDN16, KLB, BCL2L15, NMNAT1, RHNO1, CYP1A2, DACT3, TAPT1, ETFBKMT,
CTD-2026D20.3, AC110926.4, FTLP6, C1orf52, C1orf210, MPIG6B, RPL23, RBX1, RP11-124D2.7, CHAF1B, CYP21A2, CLLU1, SPCS1, CA13, ZNF829, AL645728.1, HMGB1P8, EXOSC6, ZNF713, MORN3, ACADL, TUSC1, UBE2E2, CATSPERG, NLRP12,
HDIP1, FRRS1L, SPACA9, ATP5MJ, CMB9-22P13.1, EBPL, RASL10B, SMNDC1, C2orf92, SMIM14, WHAMM, CTB-159G17.3, YTHDF2, ZNF665, RPS6P20, SPMIP5, SULT2A1, DFFB, AC004824.1, AC004824.2, FGD5P1, CCDC198, SENP7, BTNL9, ZNF273,
ZNF90P3, GABPB2, LINC03042, SLC26A8, LRMDA, ZNF785, SCARF1, DHODH, TRPV1, IQCC, PCMT1, IGHVII-30-43, RP11-193H5.8, AL356289.1, TMEM17, SLC22A5, LGSN, ZBTB25, PTGES3L, KRT10-AS1, USP6, GFI1B, RP5-1000K24.2, MPLKIP, RP11-586D19.1,
ADGRD2, PCGF6, TOMM22, AC073065.3, CCDC152, HMGB1P39, STOML1, SPIRE2, SLC36A2, MYCBPAP, AC069542.1, PPP6C, PDZD7, SPAG16, COG1, TTC32, AC016712.1, WTAP, RPLP0P2, UBE2B, WDR31, LRTOMT, CTB-134H23.3, CASP16P, PDE4C,
SPACA6, SLC19A4P, KCNG4, PNLIPP1, STXBP3, COQ10B, ZNF674, RHBG, CFAP74, VWC2, SPATA33, C11orf71, SRGAP2C, KRTAP9-6, H3-3B, TMEM14A, AC092933.4, ZNF843, TFAP2C, CHRNA7, FBXL18, SRP19, AL691477.1, SUMO1, RP11-52B19.10,
SLC25A16, SAG, AC025335.1, CA5A, HOXA7, EEF1AKMT2, ZNF396, CTD-2290C23.1, COX20, PPP5D1P, RP11-364B6.2, CHPT1, ZNF540, ZNF620, VAPA, CTD-2521M24.4, MSANTD1, MTND1P23, CTB-159G17.4, RP11-569G9.7, TM2D3, LILRA6, YIPF6, RP4-635E18.9, ZC2HC1A,
ZNF556, FBXW10, INSYN2A, EIF4E, NPY1R, AC019109.1, AC068044.1, RP11-390M11.1, SPIB, ZIM3, GTF2IRD1P1, ZNF383, STMND1, RP11-307A17.2, SRARP, AC004953.1, HYPK, WBP2NL, FAM204A, ABCC6, IL12RB1, BLCAP, FAM9B, CDC20B, RP11-286N22.8,
ZNG1F, WDR97, PLEKHD1, LRRC57, SLC28A2, NECTIN4-AS1, GIPC2, BCAS4, FFAR4, RP11-290L7.5, ZNF321P, FUT2BP, TATDN3, TMED4, C9orf85, MTHFD2L, CDC37L1, TMEM128, LRIG2, AC111200.2, MDS2, ATP5MG, LRRC37A9P, AGMAT, TNFRSF13C
